Organism: Homo sapiens
Source: Harmonizome dataset GeneRIF Biological Term Annotations
Set type: biological term
Association: gene-biological term associations from literature-supported statements describing functions of genes
Measurement: association by literature curation

Genes (2):
MIR129-2, SOX4

Gene list: mir1292
microRNA 1292. microRNAs (miRNAs) are short (20-24 nt) non-coding RNAs that are involved in post-transcriptional regulation of gene expression in multicellular organisms by affecting both the stability and translation of mRNAs. miRNAs are transcribed by RNA polymerase II as part of capped and polyadenylated primary transcripts (pri-miRNAs) that can be either protein-coding or non-coding. The primary transcript is cleaved by the Drosha ribonuclease III enzyme to produce an approximately 70-nt stem-loop precursor miRNA (pre-miRNA), which is further cleaved by the cytoplasmic Dicer ribonuclease to generate the mature miRNA and antisense miRNA star (miRNA*) products. The mature miRNA is incorporated into a RNA-induced silencing complex (RISC), which recognizes target mRNAs through imperfect base pairing with the miRNA and most commonly results in translational inhibition or destabilization of the target mRNA. The RefSeq represents the predicted microRNA stem-loop. [provided by RefSeq, Sep 2009] (NCBI Entrez Gene Database, 100302138)
